Disease: Autosomal recessive Stickler syndrome
Species: Homo sapiens
Database: Orphanet rare diseases and associated genes
Description: A rare type of Stickler syndrome characterized by moderate to severe sensorineural hearing loss, high myopia, retinal degeneration, vitreous anomalies, and epiphyseal dysplasia. Midface hypoplasia, cleft palate, as well as additional skeletal manifestations (such as platyspondyly, scoliosis, and tibial and femoral bowing at birth) have also been observed.
Identifier: ORPHA:250984
Parent terms: is a Stickler syndrome; is a Multiple epiphyseal dysplasia and pseudoachondroplasia

Associated genes (4):
- LOXL3 (lysyl oxidase like 3): disease-causing germline mutation(s), PMID:25663169
- COL9A3 (collagen type IX alpha 3 chain): disease-causing germline mutation(s) (loss of function), PMID:24273071
- COL9A2 (collagen type IX alpha 2 chain): disease-causing germline mutation(s) (loss of function), PMID:21671392
- COL9A1 (collagen type IX alpha 1 chain): disease-causing germline mutation(s)
